Organism: Caenorhabditis elegans
Source: Alliance of Genome Resources disease annotations
Evidence codes: IEA electronic annotation

Associated genes (25):
- gst-25 (Glutathione S-transferase): implicated via orthology, IEA based on GSTP1 (Hsa)
- spp-10 (Saposin B-type domain-containing protein): implicated via orthology, IEA based on PSAP (Hsa)
- gba-1 (Putative glucosylceramidase 1): implicated via orthology, IEA based on GBA1 (Hsa), Gba1b (Dme)
- atx-2 (Ataxin-2 homolog;Sm domain-containing protein): implicated via orthology, IEA based on ATXN2 (Hsa)
- mppb-1 (Mitochondrial-processing peptidase subunit beta): implicated via orthology, IEA based on UQCR-C1 (Dme), UQCRC1 (Hsa)
- F56A4.4 (GST N-terminal domain-containing protein): implicated via orthology, IEA based on GSTP1 (Hsa)
- gst-10 (Glutathione S-transferase P 10;glutathione transferase): implicated via orthology, IEA based on GSTP1 (Hsa)
- ubh-2 (Ubiquitin carboxyl-terminal hydrolase): implicated via orthology, IEA based on Uch (Dme)
- ifg-1 (MIF4G domain-containing protein): implicated via orthology, IEA based on EIF4G1 (Hsa)
- spp-8 (Saposin B-type domain-containing protein): implicated via orthology, IEA based on PSAP (Hsa)
- ubh-3 (Ubiquitin carboxyl-terminal hydrolase): implicated via orthology, IEA based on Uch (Dme)
- adh-5 (Alcohol dehydrogenase class-3): implicated via orthology, IEA based on ADH1C (Hsa)
- tbp-1 (TATA-box-binding protein): implicated via orthology, IEA based on TBP (Hsa)
- lrk-1 (Leucine-rich repeat serine/threonine-protein kinase 1): implicated via orthology, IEA based on Lrrk (Dme)
- gba-3 (Putative glucosylceramidase 3): implicated via orthology, IEA based on GBA1 (Hsa), Gba1b (Dme)
- gst-1 (Glutathione S-transferase P): implicated via orthology, IEA based on GSTP1 (Hsa)
- gst-41 (glutathione transferase): implicated via orthology, IEA based on GSTP1 (Hsa)
- ubh-1 (Ubiquitin carboxyl-terminal hydrolase): implicated via orthology, IEA based on Uch (Dme)
- F56A4.3 (GST N-terminal domain-containing protein): implicated via orthology, IEA based on GSTP1 (Hsa)
- ucr-1 (Cytochrome b-c1 complex subunit 1, mitochondrial;Peptidase M16 C-terminal domain-containing protein): implicated via orthology, IEA based on UQCRC1 (Hsa)
- gba-2 (Putative glucosylceramidase 2): implicated via orthology, IEA based on GBA1 (Hsa), Gba1b (Dme)
- atx-3 (Ataxin-3 homolog): implicated via orthology, IEA based on ATXN3 (Hsa)
- gba-4 (Putative glucosylceramidase 4): implicated via orthology, IEA based on GBA1 (Hsa), Gba1b (Dme)
- Y45G12C.3 (GST N-terminal domain-containing protein): implicated via orthology, IEA based on GSTP1 (Hsa)
- gst-23 (Glutathione S-transferase): implicated via orthology, IEA based on GSTP1 (Hsa)

Further genes annotated to more specific terms (9):
har-1, vps-35, faah-5, faah-6, faah-4, ipla-3, ipla-2, C45B2.6, faah-1

Disease: late onset Parkinson's disease
A Parkinson's disease characterized by onset of motor symptoms typically after 60 years of age.
Identifier: DOID:0060892
Synonyms: late onset Parkinson disease; late onset Parkinson disease, hereditary; PD
Parent terms: is a Parkinson's disease
Child terms with annotated genes: Parkinson's disease 1 (4); Parkinson's disease 8 (1); Parkinson's disease 17 (1); Parkinson's disease 14 (3); Parkinson's disease 22 (1)
